regulation of cytokinesis
Homo sapiens, Harmonizome dataset GO Biological Process Annotations 2023

Any process that modulates the frequency, rate or extent of the division of the cytoplasm of a cell and its separation into two daughter cells. (Gene Ontology, GO_0032465)

Link: http://amigo.geneontology.org/amigo/term/GO_0032465
Set type: biological process
Association: gene-biological process associations from curated gene annotations
Measurement: association by literature curation

Genes (81):
- AHCTF1 (AT-hook containing transcription factor 1)
- ANKRD53 (ankyrin repeat domain 53)
- AURKA (aurora kinase A)
- AURKB (aurora kinase B)
- AURKC (aurora kinase C)
- BBS4 (Bardet-Biedl syndrome 4)
- BCL2L1 (BCL2 like 1)
- BECN1 (beclin 1)
- BIRC6 (baculoviral IAP repeat containing 6)
- CALM1 (calmodulin 1)
- CALM2 (calmodulin 2)
- CALM3 (calmodulin 3)
- CCP110 (centriolar coiled-coil protein 110)
- CDC14A (cell division cycle 14A)
- CDC14B (cell division cycle 14B)
- CDC14C (cell division cycle 14C)
- CDC25B (cell division cycle 25B)
- CDC42 (cell division cycle 42)
- CDC6 (cell division cycle 6)
- CENPV (centromere protein V)
- CETN2 (centrin 2)
- CHMP4C (charged multivesicular body protein 4C)
- CIT (citron rho-interacting serine/threonine kinase)
- CSPP1 (centrosome and spindle pole associated protein 1)
- CUL3 (cullin 3)
- CXCR5 (C-X-C motif chemokine receptor 5)
- DCDC1 (doublecortin domain containing 1)
- DRD2 (dopamine receptor D2)
- DRD3 (dopamine receptor D3)
- E2F7 (E2F transcription factor 7)
- E2F8 (E2F transcription factor 8)
- ECT2 (epithelial cell transforming 2)
- ENTR1 (endosome associated trafficking regulator 1)
- FLCN (folliculin)
- FSD1 (fibronectin type III and SPRY domain containing 1)
- GIPC1 (GIPC PDZ domain containing family member 1)
- GIT1 (GIT ArfGAP 1)
- KIF13A (kinesin family member 13A)
- KIF14 (kinesin family member 14)
- KIF20A (kinesin family member 20A)
- KIF20B (kinesin family member 20B)
- KIF23 (kinesin family member 23)
- KLHL13 (kelch like family member 13)
- KLHL21 (kelch like family member 21)
- KLHL9 (kelch like family member 9)
- MAP10 (microtubule associated protein 10)
- MAP9 (microtubule associated protein 9)
- MRGPRX2 (MAS related GPR family member X2)
- MYO19 (myosin XIX)
- OPN1LW (opsin 1, long wave sensitive)
- OPN1MW (opsin 1, medium wave sensitive)
- OR1A2 (olfactory receptor family 1 subfamily A member 2)
- OR2A4 (olfactory receptor family 2 subfamily A member 4)
- PDXP (pyridoxal phosphatase)
- PIK3C3 (phosphatidylinositol 3-kinase catalytic subunit type 3)
- PIK3R4 (phosphoinositide-3-kinase regulatory subunit 4)
- PIN1 (peptidylprolyl cis/trans isomerase, NIMA-interacting 1)
- PKN2 (protein kinase N2)
- PKP4 (plakophilin 4)
- PLK1 (polo like kinase 1)
- PLK3 (polo like kinase 3)
- PRC1 (protein regulator of cytokinesis 1)
- PRKCE (protein kinase C epsilon)
- PRPF40A (pre-mRNA processing factor 40A)
- RAB11A (RAB11A, member RAS oncogene family)
- RAB11FIP3 (RAB11 family interacting protein 3)
- RAB11FIP4 (RAB11 family interacting protein 4)
- RACGAP1 (Rac GTPase activating protein 1)
- RHOA (ras homolog family member A)
- RXFP3 (relaxin family peptide receptor 3)
- SETD2 (SET domain containing 2, histone lysine methyltransferase)
- SH3GLB1 (SH3 domain containing GRB2 like, endophilin B1)
- SPAST (spastin)
- SSTR5 (somatostatin receptor 5)
- SVIL (supervillin)
- TAS1R2 (taste 1 receptor member 2)
- TAS2R13 (taste 2 receptor member 13)
- UVRAG (UV radiation resistance associated)
- VPS4A (vacuolar protein sorting 4 homolog A)
- ZFYVE19 (zinc finger FYVE-type containing 19)
- ZFYVE26 (zinc finger FYVE-type containing 26)
